Set: anterior hypothalamic area, left
Species: Homo sapiens
Database: Harmonizome dataset Allen Brain Atlas Adult Human Brain Tissue Gene Expression Profiles
Set type: tissue
Association: gene-tissue associations by differential expression of gene across tissues
Measurement: gene expression by microarray

High expression (1525):
VAX1, TRUB1, ANOS1, TMEM106B, CMBL, FNIP1, BCAS2, EIF4E, SLC22A11, OR5B17, PCGF5, SLC36A2, SAMTOR, FAM169A, CSNK1G3, ZMYM2, PLIN1, DTD1, XPR1, FMO2, PIK3CG, SIX6, SLC25A36, HSFY1, LGALS7B,
RNF139, PPIL4, VAPA, MTREX, PPP1R2, CLIC5, MGAT4C, CD200, GOLT1B, F2RL2, ZFAND1, LAPTM4A, H1-1, ADAMTS7, SEMA3D, PABPC1L2B, PRDM12, KCTD12, PDCD4, SMARCAD1, TRPC1, PAIP1, MRPS35, DHX36, TMA7,
GASK1A, WDR37, LOC150519, ZNF10, TRH, NLGN4Y, CPO, AASDHPPT, GLUD2, BEX4, TIGD1, ZNF658, POLR1F, RIOK2, MAGEC1, COL11A1, ZNF540, LOC730110, TM9SF3, PTGFR, RWDD2A, ZNF22, SIM1, NIPSNAP2, ZNF254,
H3C7, ZNF711, PLAC4, GCFC2, NEK4, HMGCLL1, WDR75, CENPL, GHRH, WBP4, XIAP, MARCHF1, MIB1, SRI, SOX1, ZNF483, SPMIP5, ZNF529, ABI3BP, ONECUT1, EDNRB, OR51S1, EID1, THAP5, ZDHHC17,
LOC646999, AKAP7, SP8, SLC7A3, ZNF66, RNF180, CNOT7, EIF3M, AFAP1-AS1, PCDH17, RPL35, LGALS7, NLGN1, B3GALNT1, PPP2R5E, FDXACB1, POLI, PCDH15, MIR9-1HG, NFU1, FAIM, RRAGB, LORICRIN, LCE1E, TADA1,
PPAT, ABO, SMAD2, MIR1-1HG, C1QTNF9B, ADNP, RNGTT, FCRL2, DCUN1D4, TMEM33, FGF2, TPO, CDKN3, NMD3, HAMP, SCN7A, CADM1, TRIM6, PEX3, SRP9, RNMT, MTERF3, OTP, PPID, CRYGA,
WDR43, GHR, ANKRD55, MINAR2, RAB3IL1, EOGT, DLX2, PRY2, GLI2, ZNF484, SHISAL2A, GABRG1, METTL5, N4BP2L2, SLC27A2, SLC5A3, GREB1, LINC00467, B3GNT1, ZNF85, DLX1, RAB5A, TXNDC9, MOB4, SARAF,
CCDC91, LRCH2, PNPLA8, LETR1, CRYGD, UBE2N, FAM117B, SEL1L, SPANXB1, GOLM1, TAF9B, TLE6, G3BP2, HTR6, ZNF826P, CAPZA1, CRIM1, PGAP1, SRP72, GNAS, GOLM2, RPAP3, CLNS1A, ASNSD1, EIF1AY,
DIAPH3, PIGY, LOC375196, ACP6, DNAH14, MOCS2, H4C16, EGFL6, NSA2, PLPP3, BMPR1B, FKBP11, TMCO1, PRKACB, GLT8D1, ZNF518B, TSNAX, ZNF639, TXNDC12, SCN3A, TBPL1, C22orf42, HACD3, ZBTB33, SLC4A4,
POMC, FAM8A1, ZNF626, DDX24, RUNX2, ADGRL3, NEXMIF, SRSF2, ETNK1, TMEM17, ELAC1, CXXC4, PPIL1, TLR4, ZNF20, RCN2, AVP, TSPAN3, TRIM61, PLPP6, CDKN2AIP, SLC35B4, TMEM91, SALL3, N4BP2,
SLC41A2, USP46-DT, SSPN, ZNF791, BLCAP, HSPA13, NAP1L3, AQP4, HSF2, SERPINE2, PKIA, CCDC186, HES5, TYR, ISYNA1, PCDH11Y, ZNF569, OR7A10, POTED, ZNF542P, ISOC1, CRISPLD1, GNG8, GAL3ST2, PTS,
OXT, CCDC71L, GAD2, CAMKMT, CMTR2, ZNF733P, TCEAL1, NKRF, IMPACT, SLC22A17, BPNT2, ZNF610, COX11, ZNF492, PEG3, NUDT21, GPRASP2, PGR, KBTBD8, ZNF43, OTULINL, C1D, TRIM24, SERINC1, ZNF449,
SCFD1, MRPS6, EBAG9, ZNF420, CD38, ARID4A, HCRT, NDN, ZNF56P, MIA3, PTPN12, PLSCR4, P2RY12, DOCK7, SCAPER, SLC7A10, ADGRA3, FOXD1, OR6Q1, TMEM79, PTN, GORAB, PDCD10, ZNF675, ZNF33B,
SLC22A6, MRPL34, DEMA1, ABCC4, SCAMP1, LIMS1, TMEM243, ZMYM1, AKIP1, LOC730101, FBXL21P, HDGFL3, RBM3, TTPA, ONECUT3, SLC18B1, ONECUT2, SIX3, RGS2, EEF1AKMT1, ZNF714, PPP1R42, GPR174, NLRP11, ZNF571,
NADK2, THUMPD1, ANKRD7, MRPL32, VCF2, SUGCT, NIPSNAP3B, IFT70A, ANKFN1, TSLIG1, NID1, PUM1, RABGEF1, C5AR1, LOC100132147, SSB, LOC100130093, STRN3, ANKDD1A, LINC02694, SLC39A6, ERO1A, FUBP1, NUDT11, TNMD,
NANOS1, HMGB1P1, CPE, RFX4, TMEM196, NR2F2, GPRC5D, COX16, PGLYRP2, GSPT2, DNAJB14, DLX5, ATE1, SNX4, PIGK, GJB6, ZNF680, ALG10, SRSF12, KBTBD6, SLC30A6, GNA13, ZNF117, DNAH3, NUDT7,
WDR36, PLOD2, MIPEP, GBP7, TDRD12, INPP5D, CXCL2, KLRC1, LOC729973, PIBF1, MEAF6, CCNC, H4C4, DNAJB9, MAGEH1, DHDH, TRIM23, PON2, PRM3, RAB14, LMAN2L, TPT1, LKAAEAR1, UQCC6, MAGED4B,
EMC7, PLXNC1, TAB2, HADH, PABPC1L2A, THBS4, TRMT5, MAOA, TERF2IP, MRPL30, RHOT1, ARHGAP28, XRCC6P5, ARHGAP36, ITIH1, ZNF726, SUCO, NBN, DRC12, AVPR1A, ITM2C, MNAT1, GLRA3, CFC1, GMPR,
ZNF614, KLRB1, SHLD2, HMGB1, FABP5, SLC30A9, TRAPPC3L, SPIN4, MC3R, FAM174C, ZNF233, PNPLA4, OXTR, MORF4L2, ANKRD36BP2, GALR2, OR8U9, PAPOLG, GSTA3, EPCAM, COPS2, MTHFD2L, ORMDL1, H3C2, IQUB,
FSIP1, ALDH5A1, OSCAR, CHUK, MRPL42, ALG1L1P, KPNA4, ZNF99, LINC02870, PCSK1N, ACOX1, FRA10AC1, GAD1, PRKAA1, PTGER4, PTPMT1, NXT2, DYNC2LI1, ZNF114, NECAP1, F2R, SH3BGRL, OR8J1, PDLIM5, MAGEL2,
NBDY, FNDC9, ZCCHC18, MYOZ3, GNG10, CSMD3, CSTF3, HMGN4, SELENOF, LOC100049716, AP1S2, CMPK1, CAMTA1, TUBB8, WDR86-AS1, THSD7B, PEX11A, TXNRD3, WDR3, TYW3, LRRC17, TIMP3, HSDL1, SMARCA5, MAPK6,
SERP1, PPP1CB, HMGN2P15, LOC646517, TCEAL7, SLC71A1, SLITRK2, ERAS, FIP1L1, MOV10, OR6V1, TMEM126B, UBA5, HIF1A, ZNF334, PPP1R2B, SELENOM, RBBP4P1, YIPF5, UTP15, OR13C5, BRINP3, LGR5, ME2, LYPLAL1,
TULP2, SOX2, MRPL57, NSUN7, WNK3, SGO2, GLI1, OR4N3P, KIF20A, HTATSF1, CFAP91, SLC25A21, ARL6IP1, AIG1, CCDC85A, UNC119B, POTEI, ZBED11, CNN3, CT45A1, NTS, FAM133A, CITED4, EBPL, TOGARAM2,
IGFN1, BMP3, GRP, TEAD1, PGRMC1, CTHRC1, SPAST, SLC1A4, ABRAXAS2, H6PD, RFK, LPP, NAP1L5, SBDS, RLIMP3, SDHAF4, ZBTB49, GHSR, ACTRT3, NIFK, RLIM, SRP19, MIPOL1, LONRF2, CLEC2D,
SPMIP9, ATP5IF1, QPCT, SYTL4, ZMYM4, ZNF92, SMIM20, TMEM41B, C2orf81, LMBR1, MRPL20, ADH5, USP15, NDUFC1, WDR35, FANCL, DARS1, ZNF404, PRR15, SPACA1, BHLHA15, GLRA2, CNOT9, RSPRY1, CACYBP,
SMR3A, CFAP276, WARS2, BAALC-AS2, RIDA, OR4C12, CCT5, MTTP, DYNC2H1, ZNF766, RAB34, SPIN2B, MATR3, NUS1, TOR1AIP2, SPON1, LOC389705, ZCCHC10, NAGS, MT1A, CC2D2B, SOAT1, NTSR2, MYH7, KLRC3,
ALG5, LOC646513, FAM174A, DCDC2, ZNF443, POLR2B, PCDH19, TRAPPC13, H3C4, TMEM135, TAF1A, BMP2K, PRIM2, EAPP, ZNF252P-AS1, PALS2, PTGER2, PATE3, GALNT1, ARHGAP12, HSF2BP, SEC23IP, MRC1, KCNE2, UBR1,
GRPR, WDR49, TRPS1, IFT52, MUC4, GPR34, AHCYL1, SLC26A11, IGSF1, ASB4, SPCS1, BIRC2, ETNPPL, NME4, NPAT, ID3, CTSO, CIMIP6, SFRP4, NGB, LOC400590, RPL26L1, WNT5A, SMIM15, GGPS1,
FTO, NUDT10, INSL5, LOC100130256, DIRAS3, PAM, DAAM1, ADM2, NEDD4, CEBPZ, ZNF709, IFT74, SCAND3, NR0B1, DCHS2, LRRC34, SCML4, MTM1, MSANTD4, C12orf75, FAM114A2, GUCY1B1, ID4, NDUFS4, DDC,
SSU72P1, HMGN5, PMCH, ARF4, LPAR2, CUBN, KCNJ5, OSBPL11, TMED10, SUPT3H, RNF2, AKIRIN1, SCARNA17, FBXO43, CDC37L1, SRP54, TMEM263, DLL3, CFAP90, ZNF595, F9, BAIAP3, RALYL, RWDD3, CFAP126,
TFPI2, ACSL3, EFEMP1, CDC25A, CCL15, AZI2, IL17RB, BPGM, GADD45GIP1, PMFBP1, TBC1D32, NEDD1, OTOP3, LOC441666, ZNF676, MRPL50, PEBP4, TCL6, ADAMTS9, CDC16, ZNF100, PEX39, FNDC3A, SLC22A1, TASOR2,
ASIP, ZNF568, TSPAN6, CSGALNACT2, LEPROT, CISD1, RWDD4, ZXDA, BEX1, ZNF732, CLUL1, RBM43, RPL36, SPICE1, HMGN1, RAN, HDC, FBXL13, SPRR2C, PJA2, FOXR1, LARS1, DDX3Y, PPP2R5A, SCARF2,
LENG9, SSR4, IGDCC4, TRAM1L1, SOX21, UBAP1L, ZSCAN1, SOHLH2, PRKD1, B3GNT5, BIRC3, TXLNG, OR13C2, RPL32, APOE, DNAJC3, ZMAT1, HENMT1, TUSC3, DNAAF4, OTUD1, UTP11, FLJ43681, CBX1, CCDC177,
FAM91A1, PRRX1, TRO, LIN7B, LOC340085, SLC7A11, RAB1A, CD81, F3, WNT4, RBBP8, BEX5, TMTC1, FBXL2, UFM1, MID2, OR2G6, TSN, GET1, ME1, LOC644794, SLC16A14, ISCA1, MAMLD1, KRT4,
FBXO11, TRDN, GCSH, ZNF438, ZCCHC12, C10orf67, OR2H2, DOLK, ERICH5, CALY, PCNP, RASSF9, SAR1A, DZIP1, SCO1, GJA1, LPO, ZDBF2, SCGB1C1, WBP11P1, SEPTIN14, ATG9B, DTWD1, HSP90B1, TOB1,
CCDC7, ZNF181, VBP1, NPAS3, PLTP, PCYOX1, OAT, ZNF284, DIMT1, ZNF138, TM2D3, SMIM11, ATP1B4, NOP58, FLJ37035, SPMIP8, ZCWPW2, LMO7DN, FAM76A, C4A, CYP4Z1, ZBTB41, LOC100289350, STPG2, TRIQK,
NKAIN4, SYT10, SNX2, PSMG1, GDPD2, SDC2, BCHE, GALR1, RPS18, POGLUT3, STRAP, NKAIN3, CYTL1, MARCKS, SLC39A12-AS1, PDLIM4, ORC3, EDEM3, GSTM3, GLYCTK, GRM7, TMEM237, KLF12, TPST1, SEC63,
SLC9A6, EFHC2, NFIL3, MAGEE2, ZZZ3, CYP4A11, C17orf67, OR2M3, NUSAP1, LCE1D, TAF9, DEUP1, NAALAD2, PFDN5, MINPP1, ZNF275, ATP4B, SMARCA2, CTH, ZNF479, VAMP4, CHIC1, RXYLT1, GSTA5, PBDC1,
NEBL-AS1, SMCO4, FAR2P1, TCP1, PSMD10, NAA50, ZNF14, TRPC4, ISL1, PON3, ZNF441, RPS27, PTCD3, LOC284600, TBL2, NRARP, RPS6KA6, TEX26, KIF11, DMGDH, FOXB2, SDCBP2, CALB1, DCAF12L2, HSPA4L,
COPB2, ZNF615, SPATA4, CYP27C1, RGS22, ZNF431, SOX9, PRMT6, RPL23, SIGIRR, NEK1, ASIC2, MAGED1, LINC00652, ZNG1A, LRFN5, CITED1, ZNF223, MRPL1, AHI1, SLC25A2, COLEC12, RTL9, FABP5P3, PTPRG,
LOC100288911, SNX16, NUB1, ATRX, GAB4, PACRG, HEY2, PSMD5, DNAI7, PRPF18, EEF1A1P9, SCOC, NT5E, SDHAF3, H4C5, MAFF, CTRB1, RPL23A, PCMTD2, ZFP37, SULT1C4, SLC15A2, ZFR2, LOC100131532, SCN9A,
PRRT4, SUPT16H, TXLNGY, CC2D2A, KLHL41, CENPVL1, HNRNPH2, AP5M1, FAM167A-AS1, ACP1, LYRM2, SPAG16, CXCL17, KLHL33, JCHAIN, TBCA, CNR1, ATP6V0A4, SERPINI2, PHLDA1, FGFBP1, ASIC3, CIRSR, BMPR1A, AMIGO2,
LYVE1, SLC26A8, LRRC30, RPL22L1, OR7G2, TASOR, IPMK, USP51, RAX2, P2RY1, TMEM100, TBL1Y, DEFB123, SOX11, PGGT1B, UQCRB, LOC728392, DLX6, ZNF430, METAP2, PRKD3, CCDC178, ZNF599, KLRC2, LTBP1,
MEST, RAB10, FGF13, PPT1, ZNF107, WDR12, TMED2, ZC3HAV1L, RANBP17, NDC1, TEX9, IYD, COX6B2, COX7C, INTS2, CFAP47, GLYATL2, COCH, LRRC9, RPL23AP7, CPED1, CCDC14, RNF114, TRIL, HS6ST2,
MORN2, P2RY8, SLC36A4, PSMB1, TIMM10B, ZFAND6, AGL, PHYHD1, EXOC5, CDH2, MYBPC1, G3BP1, ZMYND12, HMGB1P16, SENP6, KLHL14, ARFIP1, GADD45B, NUDT12, DNAJC28, LINC00304, CCPG1, PARD3B, PEX12, ZNF613,
ZNF799, SLC3A1, SETDB2, RPS27L, GABRB1, TRPC6, MBD3L3, TINAG, SCN4A, CETN3, IL1R1, LIG4, CIAO2A, ITGBL1, KLHL35, GDF6, TBXT, SLC25A21-AS1, SPRR2G, LOX, EID2B, DNAJC19, ZNF583, TMEM278, CEPT1,
CYP2C8, OR13A1, MIR99AHG, LMAN1, BCL10, SMARCA1, NEU3, LPAR3, CH25H, NDFIP1, GTF2B, C18ORF21, HSPE1, EFCAB12, NINJ1, HCFC2, GPR143, ZBED10P, VWA5A, EXOC3L2, CCDC181, KRABD5, MAOB, KCNIP4, ZCCHC17,
KRTAP22-1, ZNF195, ZNF93, PAICS, ALK, NATD1, DHRS2, ECI2, ELMOD2, ACTL7A, CHPT1, GPR32, KPRP, ITIH6, GOLPH3L, HECTD1, GFRA1, HCRTR1, FNBP1L, BTNL8, C20orf141, NRP2, KIAA0825, CADM2, NLRP9,
SLC40A1, PARP8, SEC24B, ZNF33A, CT45A6, ZNF667, TTC8, DBX2, KLRC4, NDUFAF8, SNX5, C5orf15, ZNF268, TMEM41A, LCE1C, MDH1B, CFAP61, GCH1, PRSS58, LINC00310, LOC643441, HAPLN3, EIF2AK2, LRRC40, CHST7,
CEP290, TWF1, PARP4, PRDM5, DCANP1, SNX13, ERICH2, SMKR1, CDCA7, RGMB, ZNF510, GPR88, H2BC3, GLTPD2, MGST1, TTC36, MSRB2, NSL1, ZNF585A, ZNF962P, GRPEL2, LOC729222, LRRC3, ACOT9, FNDC3B,
OR8B3, BTF3L4, MMP7, LPIN2, ZNF287, CTXN2, BEX3, PCSK5, LST1, CD83, GPR179, AKR1B10P1, SKIL, AEBP1, TTTY3B, ZNF84, FAM162A, FPGT, GLUD1, GBA3, CREBL2, TWSG1, USP10, TCTN2, AIDA,
ZFHX4-AS1, TPPP2, ATP13A4, CHRM5, ZFP90, XPNPEP2, TSEN34, PAK1IP1, PCTP, TET2, DNAJC9, SNX7, ARV1, SSBP1, SCG2, NXPH1, MIA2, PAWR, IKBIP, CANX, ZNF141, SPIN2A, SLC66A3, ASF1B, TTC14,
AK3, CAPSL, OR10G8, H3C12, EIF4EBP1, SCN5A, SEC11C, PIGF, ALKBH8, MAP3K1, PHKB, MANEA, ZNF215, ECEL1, CUL5, RAP2C, TMEM74B, PROS1, TXNDC15, UBE2NL, UBE2Q2P1, TPT1P4, RSPH4A, LRRC8E, C10orf105,
MISO1, PDE7B, FUCA1, DNAJC24, TUBB, CYLD, NCAM2, CNGA3, LOXL1, ABCG8, FAM204A, LOC554207, USP38, AK8, KRTAP9-8, ZNF597, ZC2HC1A, GLRX5, IGSF5, MCC, ZNF607, ZNF331, RAET1K, NDUFAF2, NEK11,
DTNA, ZNF280B, RGS18, TMBIM4, SRP14, PTGES2-DT, LOC389607, CCDC169, TM2D1, PDCD5, SMARCD3, NMI, TFG, BMPR2, NCR2, ASPH, TLCD1, SPARC, NUDT17, FAM219A, GSAP, VAX2, GABARAP, NAA30, IRF5,
INPP5F, PTGR1, DIABLO, SERPINA3, PWAR5, NCAPG2, RCBTB2, SLC2A10, SENP2, HOXD11, STK33, OR7E91P, TMX4, PTPRZ1, TSPYL4, TMEM31, OR6T1, RADX, ZFP82, CASTOR1, HMGB3P24, AMZ2P1, INSYN2A, ANKRD46, DYNC2I2,
LIX1, ARRDC3, DRC1, PFDN4, LFNG, SRY, WDR48, SLC49A4, GPR139, SNX31, NDUFB8, LMNTD2, IGF2BP1, BTG3, CALHM6, ZFP41, GXYLT1, GML, SERINC4, NDUFAF6, PRLHR, DDX3X, STT3B, RTP5, CORO1C,
PRR5-ARHGAP8, ALDH9A1, ALG10B, GPR84, CCDC74B, H3C10, RIMBP3, TMTC3, UBLCP1, DHX40, EEF1A1P12, CUL4B, SLC6A16, EGFEM1P, PCBD1, GATA6, ZNF570, RPL24, MRO, P4HA1, TSPAN33, MEIS3P1, STON2, ITM2B, ZNF730,
PIGC, LOC401777, ERLEC1, IL33, PCDH11X, KIAA1586, STOM, MMGT1, BICC1, TTTY15, ACBD3, CD302, ZEB1, PREPL, ST13, AVPR2, ZNF280A, AQP11, PSG11, EIF3J, DCPH1, RPP21, EFNB3, TBL1X, H2AB1,
SMCO3, RIMKLB, ADIRF, FLJ45079, RPL36A, C1DP3, DLEC1, CGB2, KRT17P5, LOC646719, YWHAQ, GPX7, ANAPC10, TRAPPC2B, VAV1, CDC50A, SWT1, FAM3D, PSME2, DPY19L4, JKAMP, PTGR2, CDC14A, RAE1, CKAP4,
PROP1, TMEM147, NDUFB7, RPS23, TMED7, ERI1, TRAM1, LOC100128164, TIGD7, LOC401021, NPB, CASP7, CCDC112, ACAA2, SSTR3, SLAMF7, MGC2889, SGCE, DGKK, KRABD4, RPN2, UMPS, CAPN12, CBX5, RD3

Low expression (106):
FUZ, PEX11G, TRIM41, TRIM39, ZNF263, CHMP6, RPTOR, HSFX1, KCTD5, SULT2B1, PLEKHM1, LOC440461, ZBTB45, NFIC, KREMEN1, DTX2, FAM168A, STK35, BIRC5, PRECSIT, RAB5C, BRMS1, CDK11A, BDKRB2, GPR39,
GALNS, OTUD7A, NXPH3, DPP9, ALAD, EXOC7, TOP3B, SIN3B, PRKCSH, GPC2, AURKA, ACSF3, VNN2, UBE3B, METTL16, UNC5B, ACTN4, ABCC10, AGPAT4-IT1, SYVN1, G6PD, PUS10, AP5B1, GCNT1, CCDC9,
SEMA7A, SLC38A7, STK16, DEGS2, GRWD1, ITIH4, NTN5, MROH1, SACK1H, TAF15, SLED1, RPL23AP64, CLEC16A, PDRG1, KIFC3, CLCN7, FLJ16124, MAPK8IP1, MRPL12, PRR7, FKBP15, FZD10-AS1, TRAPPC14, PCYT2, U2AF1,
USHBP1, COQ8B, LOC283683, RRS1, UROD, PTDSS2, LY6S-AS1, GTPBP6, ATP2A1, NSDHL, GIGYF1, TNNC1, SPHK2, VRK3, DCAF1, URB1, FTCD, MAZ, PLEKHA8, LINC00174, PCSK7, DQX1, FBXL12, SCRT1, MXRA7,
LOC644172, TRIM28, FBXW4P1, DUX4L15, TBC1D22B, KLHL36
